Organism: Mus musculus
Source: miEAA, miRTarBase mature

microRNAs (1):
- mmu-miR-9-5p

microRNA set: Ggt7
